# aplasia/hypoplasia of the 5th finger

Organism: Homo sapiens
Source: Harmonizome dataset HPO Gene-Disease Associations
Set type: phenotype
Association: gene-phenotype associations by mapping disease genes to disease phenotypes
Measurement: association by data aggregation

A small/hypoplastic or absent/aplastic 5th finger. (Human Phenotype Ontology, HP_0006262)

Genes (16):
- COL2A1 (collagen type II alpha 1 chain)
- CUL7 (cullin 7)
- GATA1 (GATA binding protein 1)
- GJA1 (gap junction protein alpha 1)
- H19 (H19 imprinted maternally expressed transcript)
- HOXA13 (homeobox A13)
- HOXD13 (homeobox D13)
- KMT2D (lysine methyltransferase 2D)
- MASP1 (MBL associated serine protease 1)
- PUF60 (poly(U) binding splicing factor 60)
- RBBP8 (RB binding protein 8, endonuclease)
- ROR2 (ROR family WNT receptor 2)
- RUNX2 (RUNX family transcription factor 2)
- WNT5A (Wnt family member 5A)
- WNT7A (Wnt family member 7A)
- ZDHHC15 (zDHHC palmitoyltransferase 15)

Link: http://compbio.charite.de/hpoweb/showterm?id=HP:0006262
